NR5A1 (nuclear receptor subfamily 5 group A member 1)
Homo sapiens, TFLink, small- and large-scale evidence

Targets (43):
PKM, PNRC1, SOX9, U2AF2, STARD7, BARHL1, INSL3, TCERG1, CYB5R4, HSD3B1, CYP11B1, CYP17A1, HTR5A, CYP11A1, POU5F1, STAR, CCN3, PALM, CYP11B2, CITED2, AMHR2, SRY, MC2R, SEMA7A, TFRC,
SULT2A1, PLXNA1, NR0B1, AMH, FSHR, HSD3B2, GFI1B, GLRA1, PBX1, CHIT1, CYP19A1, SF3B1, GUCY2C, LHB, INHA, CYP2B6, TSC1, ZNF747
